ataxia-telangiectasia-like disorder 2
Drosophila melanogaster, Alliance of Genome Resources disease annotations

An autosomal recessive cerebellar ataxia that is characterized by developmental delay, ataxia, and sensorineural hearing loss and that has material basis in homozygous mutation in the PCNA gene on chromosome 20p12.

Identifier: DOID:0081385
Synonyms: ATLD2; PCNA-related condition; PCNA-related progressive neurodegenerative photosensitivity syndrome
Parent terms: is a Ataxia Telangiectasia Like Disorder
Evidence codes: IEA electronic annotation

Associated genes (2):
- PCNA (Proliferating cell nuclear antigen): implicated via orthology, IEA based on PCNA (Hsa)
- PCNA2 (Proliferating cell nuclear antigen 2): implicated via orthology, IEA based on PCNA (Hsa)
